Organism: Homo sapiens
Source: PathWhiz, Enrichment Map gene sets

Genes (31):
- ATP1A1 (ATPase Na+/K+ transporting subunit alpha 1)
- ATP1A2 (ATPase Na+/K+ transporting subunit alpha 2)
- ATP1A3 (ATPase Na+/K+ transporting subunit alpha 3)
- ATP1A4 (ATPase Na+/K+ transporting subunit alpha 4)
- ATP1B1 (ATPase Na+/K+ transporting subunit beta 1)
- ATP1B2 (ATPase Na+/K+ transporting subunit beta 2)
- ATP1B3 (ATPase Na+/K+ transporting subunit beta 3)
- ATP1B4 (ATPase Na+/K+ transporting family member beta 4)
- CLCNKA (chloride voltage-gated channel Ka)
- FXYD2 (FXYD domain containing ion transport regulator 2)
- NR3C2 (nuclear receptor subfamily 3 group C member 2)
- SCNN1A (sodium channel epithelial 1 subunit alpha)
- SCNN1B (sodium channel epithelial 1 subunit beta)
- SCNN1D (sodium channel epithelial 1 subunit delta)
- SCNN1G (sodium channel epithelial 1 subunit gamma)
- SLC12A1 (solute carrier family 12 member 1)
- SLC12A3 (solute carrier family 12 member 3)
- SLC12A6 (solute carrier family 12 member 6)
- SLC14A2 (solute carrier family 14 member 2)
- SLC1A1 (solute carrier family 1 member 1)
- SLC22A2 (solute carrier family 22 member 2)
- SLC22A6 (solute carrier family 22 member 6)
- SLC38A4 (solute carrier family 38 member 4)
- SLC3A1 (solute carrier family 3 member 1)
- SLC3A2 (solute carrier family 3 member 2)
- SLC6A20 (solute carrier family 6 member 20)
- SLC7A5 (solute carrier family 7 member 5)
- SLC7A6 (solute carrier family 7 member 6)
- SLC7A7 (solute carrier family 7 member 7)
- SLC7A8 (solute carrier family 7 member 8)
- SLC7A9 (solute carrier family 7 member 9)

Pathway: Furosemide Action Pathway
Identifier: PW000337
